Disease: immunodeficiency 27A
Species: Homo sapiens
Database: GenCC gene-disease validity submissions
Identifier: MONDO:0008856

Genes (1):
- IFNGR1 (interferon gamma receptor 1): definitive (autosomal recessive, Ambry Genetics); strong (autosomal recessive, Labcorp Genetics (formerly Invitae)) PMID:8960473 PMID:9806040; strong (autosomal dominant, PanelApp Australia) PMID:7815885 PMID:8960475
